# Kidney-L1-Proximal Tubule

Organism: Homo sapiens
Source: Enrichr library Azimuth 2023
Set type: marker genes of a cell type
Resource: https://azimuth.hubmapconsortium.org/

Genes (9):
ACMSD, AGXT2, CDH9, CUBN, LINC02027, PLG, RAB11FIP3, SLC13A1, SLC36A2
